Organism: Drosophila melanogaster
Source: Alliance of Genome Resources disease annotations
Evidence codes: IEA electronic annotation

Associated genes (57):
- 5-HT2A (5-hydroxytryptamine (serotonin) receptor 2A): implicated via orthology, IEA based on HTR2B (Hsa)
- 5-HT2B (5-hydroxytryptamine (serotonin) receptor 2B): implicated via orthology, IEA based on HTR2B (Hsa)
- ACC (Acetyl-CoA carboxylase): marker via orthology, IEA based on Acaca (Rno)
- AdipoR (Adiponectin receptor): marker via orthology, IEA based on Adipor2 (Rno)
- Atg1 (Autophagy-related 1): marker via orthology, IEA based on Ulk1 (Rno)
- Atg12 (Autophagy-related 12): marker via orthology, IEA based on Atg12 (Rno)
- Atg5 (Autophagy-related 5): marker via orthology, IEA based on Atg5 (Rno)
- Atg7 (Autophagy-related 7): marker via orthology, IEA based on Atg7 (Rno)
- BNIP3 (BNIP3): marker via orthology, IEA based on Bnip3l (Rno)
- cact (cactus): marker via orthology, IEA based on Nfkb1 (Rno)
- CG15531 (uncharacterized protein): marker via orthology, IEA based on Scd (Rno)
- CG43366 (uncharacterized protein): implicated via orthology, IEA based on SERPINF1 (Hsa)
- CG8630 (uncharacterized protein): marker via orthology, IEA based on Scd (Rno)
- CG9743 (uncharacterized protein): marker via orthology, IEA based on Scd (Rno)
- CG9747 (uncharacterized protein): marker via orthology, IEA based on Scd (Rno)
- Cht10 (Chitinase 10): marker via orthology, IEA based on Chit1 (Rno)
- Cht11 (Chitinase 11): marker via orthology, IEA based on Chit1 (Rno)
- Cht4 (Chitinase 4): marker via orthology, IEA based on Chit1 (Rno)
- Cht8 (Chitinase 8): marker via orthology, IEA based on Chit1 (Rno)
- cnc (cap-n-collar): marker via orthology, IEA based on Nfe2l2 (Rno)
- Cyp12a4 (Cytochrome P450 12a4): marker via orthology, IEA based on CYP27A1 (Hsa)
- Cyp12a5 (Cytochrome P450 12a5): marker via orthology, IEA based on CYP27A1 (Hsa)
- Cyp12b2 (Cytochrome P450 12b2): marker via orthology, IEA based on CYP27A1 (Hsa)
- Cyp12c1 (Cytochrome P450 12c1): marker via orthology, IEA based on CYP27A1 (Hsa)
- Cyp12d1-d (Cytochrome P450 12d1 distal): marker via orthology, IEA based on CYP27A1 (Hsa)
- Cyp12d1-p (Cytochrome P450 12d1 proximal): marker via orthology, IEA based on CYP27A1 (Hsa)
- Cyp12e1 (Cytochrome P450 12e1): marker via orthology, IEA based on CYP27A1 (Hsa)
- Cyp301a1 (Cytochrome P450 301a1): marker via orthology, IEA based on CYP27A1 (Hsa)
- Cyp49a1 (Cytochrome P450 49a1): marker via orthology, IEA based on CYP27A1 (Hsa)
- Desat1 (Desaturase 1): marker via orthology, IEA based on Scd (Rno)
- Desat2 (Desaturase 2): marker via orthology, IEA based on Scd (Rno)
- Diap1 (Death-associated inhibitor of apoptosis 1): marker via orthology, IEA based on BIRC3 (Hsa)
- Diap2 (Death-associated inhibitor of apoptosis 2): marker via orthology, IEA based on BIRC3 (Hsa)
- Fad2 (Fad2): marker via orthology, IEA based on Scd (Rno)
- Hsc70-3 (Heat shock protein 70 cognate 3): marker via orthology, IEA based on Hspa5 (Rno)
- Idgf1 (Imaginal disc growth factor 1): marker via orthology, IEA based on Chit1 (Rno)
- Klp54D (Kinesin-like protein at 54D): implicated via orthology, IEA based on Kif12 (Mmu)
- Med (Medea): marker via orthology, IEA based on SMAD4 (Hsa)
- Mondo (mondo): marker via orthology, IEA based on Mlxipl (Rno)
- Nos (Nitric oxide synthase): marker via orthology, IEA based on Nos2 (Rno)
- Octalpha2R (alpha2-adrenergic-like octopamine receptor): marker via orthology, IEA based on ADRA2A (Hsa)
- park (parkin): marker via orthology, IEA based on Prkn (Rno)
- Pepck1 (Phosphoenolpyruvate carboxykinase 1): marker via orthology, IEA based on Pck1 (Rno)
- Pepck2 (Phosphoenolpyruvate carboxykinase 2): marker via orthology, IEA based on Pck1 (Rno)
- Pink1 (PTEN-induced putative kinase 1): marker via orthology, IEA based on Pink1 (Rno)
- Pvr (PDGF- and VEGF-receptor related): marker via orthology, IEA based on Pdgfrb (Rno)
- Sk1 (Sphingosine kinase 1): implicated via orthology, IEA based on sphk2 (Dre)
- Sod1 (Superoxide dismutase 1): marker via orthology, IEA based on Sod1 (Rno)
- Sod2 (Superoxide dismutase 2 (Mn)): marker via orthology, IEA based on Sod2 (Rno) | implicated via orthology, IEA based on SOD2 (Hsa)
- Sod3 (Superoxide dismutase 3): marker via orthology, IEA based on Sod1 (Rno)
- Spn85F (Serpin 85F): implicated via orthology, IEA based on SERPINF1 (Hsa)
- SREBP (Sterol regulatory element binding protein): marker via orthology, IEA based on Srebf1 (Rno)
- Tehao (tehao): marker via orthology, IEA based on Tlr4 (Rno)
- Timp (Tissue inhibitor of metalloproteases): marker via orthology, IEA based on Timp1 (Rno)
- Tl (Toll): marker via orthology, IEA based on Tlr4 (Rno)
- Tollo (tollo): marker via orthology, IEA based on Tlr4 (Rno)
- whd (withered): marker via orthology, IEA based on Cpt1a (Rno)

Disease: metabolic dysfunction-associated steatohepatitis
A metabolic dysfunction-associated steatotic liver disease characterized by the presence of inflammation with hepatocyte injury such as ballooning, with or without fibrosis.
Identifier: DOID:0080547
Synonyms: MASH; NASH; non-alcoholic steatohepatitis; nonalcoholic steatohepatitis
Parent terms: is a metabolic dysfunction-associated steatotic liver disease
